Metacarpal periosteal thickening
Homo sapiens, Human Phenotype Ontology gene annotations

Identifier: HP:0006051
Parent terms: is a Abnormal metacarpal morphology; is a Abnormal periosteum morphology

Genes with this phenotype in their diseases (1):
- KL (klotho): tumoral calcinosis, hyperphosphatemic, familial, 3 (OMIM:617994, 1/1)
